Organism: Homo sapiens
Source: Rat Genome Database disease ontology annotations
Further genes annotated only to more specific terms: 10263
Evidence codes: EXP inferred from experiment

Genes annotated directly (1):
- PDYN (prodynorphin): EXP from CTD PMID:19200067

Disease: sensory system disease
A nervous system disease which is located in a part of the nervous system responsible for processing sensory information that consists of sensory receptors, neural pathways, and parts of the brain involved in sensory perception. Commonly recognized sensory systems are those for vision, hearing, somatic sensation (touch), taste and olfaction (smell).
Identifier: DOID:0050155
Synonyms: sensation disorder; Sensation Disorders; Sensory Disorder; Sensory Disorders; sensory system diseases; special senses disorder
Parent terms: is a disease; is a nervous system disease; is a Neurologic Manifestations
Child terms with annotated genes: autoimmune disease of eyes, ear, nose and throat (25); sensory organ benign neoplasm (4); sensory system cancer (850); auditory system disease (1193); skin disease (8791); mouth disease (1160); eye disease (3405); Vision Disorders (318); Taste Disorders (6); Hearing Disorders (964); Olfaction Disorders (30); Otorhinolaryngologic Diseases (1815); Somatosensory Disorders (1083)
